negative regulation of chemokine (C-X-C motif) ligand 9 production
Canis lupus familiaris, Gene Ontology annotations

Any process that stops, prevents, or reduces the frequency, rate, or extent of production of chemokine (C-X-C motif) ligand 9.

Identifier: GO:0035395
Synonyms: negative regulation of CXCL9 production; negative regulation of MIG production
Parent terms: is a negative regulation of chemokine production; is a regulation of chemokine (C-X-C motif) ligand 9 production
Regulates: negatively regulates chemokine (C-X-C motif) ligand 9 production
Aspect: biological process
Evidence codes: IEA electronic annotation

Genes annotated directly (1):
- OAS3 (2'-5'-oligoadenylate synthetase 3): involved in, IEA
